Organism: Mus musculus
Source: TFLink, small- and large-scale evidence (part 2 of 2)

Targets, continued:
Mrpl2, Mrpl27, Mrpl33, Mrpl34, Mrpl40, Mrpl41, Mrpl43, Mrpl45, Mrpl50, Mrpl51, Mrpl55, Mrpl58, Mrps10, Mrps12, Mrps15, Mrps16, Mrps17, Mrps18b, Mrps21, Mrps22, Mrps23, Mrps27, Mrps30, Mrps33, Mrps35,
Mrps7, Mrtfb, Mrto4, Msh3, Msh5, Msl2, Msmo1, Msrb3, Msto1, Mta2, Mta3, Mtcl1, Mtcp1, Mtdh, Mterf2, Mtf1, Mtf2, Mtfmt, Mtfr1l, Mtg1, Mthfd1l, Mthfr, Mthfsd, Mtif3, Mtm1,
Mtmr1, Mtmr12, Mtmr14, Mtmr4, Mtmr6, Mtmr9, Mtnap1, Mto1, Mtpn, Mtr, Mtrf1l, Mtss1, Mtx1, Mtx3, Mul1, Mus81, Mutyh, Mvb12a, Mvd, Mvk, Mx2, Mxd1, Mxd4, Mxi1, Myadm,
Myadml2, Mybpc2, Mycbp2, Mycl, Myh10, Myh9, Myl12a, Myl4, Myl6, Myl9, Mylip, Mynn, Myo10, Myo1c, Myo1e, Myo7a, Myo9a, Myo9b, Myorg, Mypop, Mysm1, Myzap, Mzf1, Mzt2, N4bp2l2,
Naa15, Naa30, Naa35, Naa38, Naa40, Naa50, Naa60, Nab1, Nab2, Nabp1, Nabp2, Nacc1, Nadk, Nadk2, Nadsyn1, Naf1, Naga, Nagk, Napa, Napepld, Napg, Narf, Nasp, Nat10, Nat8f1,
Nat9, Nbea, Nbeal1, Nbeal2, Nbr1, Ncald, Ncam1, Ncapd2, Ncapg, Ncapg2, Ncaph, Ncaph2, Ncdn, Nceh1, Ncf1, Ncf2, Ncf4, Nckap1l, Nckap5l, Ncoa2, Ncor2, Ncstn, Ndc80, Ndel1, Ndor1,
Ndrg1, Ndrg3, Ndufa13, Ndufa5, Ndufa8, Ndufa9, Ndufaf1, Ndufaf2, Ndufaf3, Ndufaf5, Ndufaf7, Ndufb4, Ndufb5, Ndufb6, Ndufb9, Ndufs2, Ndufs6, Ndufs7, Ndufs8, Ndufv1, Necab2, Necap1, Nedd4l, Nedd9, Neil1,
Nek11, Nek3, Nek4, Nek8, Nek9, Nelfa, Nelfb, Nelfe, Nemp1, Nenf, Net1, Neurl2, Nf1, Nf2, Nfat5, Nfatc2, Nfatc2ip, Nfatc3, Nfe2l1, Nfe2l2, Nfia, Nfic, Nfix, Nfkb2, Nfkbib,
Nfkbid, Nfkbie, Nfkbil1, Nfkbiz, Nfs1, Nfu1, Nfx1, Nfxl1, Nfya, Nfyb, Nfyc, Nhej1, Nhlrc3, Niban3, Nifk, Ninj1, Nip7, Nipa2, Nipal1, Nit1, Nkapd1, Nkiras1, Nkiras2, Nkrf, Nle1,
Nmb, Nmbr, Nmd3, Nme1, Nme2, Nme6, Nmnat3, Nmt2, Noa1, Noazfp, Nob1, Nod2, Nol10, Nol12, Nol6, Nol7, Nol8, Nolc1, Nomo1, Nono, Nop14, Nopchap1, Notch1, Npat, Npc1,
Npc2, Nphp3, Nphp4, Npm3, Npr3, Nprl2, Nptn, Nr1d2, Nr1h2, Nr2c2, Nr3c1, Nradd, Nrarp, Nras, Nrdc, Nrde2, Nrep, Nrg4, Nrros, Nsa2, Nsdhl, Nsfl1c, Nsmce1, Nsmce3, Nsmf,
Nsun2, Nsun3, Nsun4, Nsun6, Nt5c3, Nt5dc3, Nt5m, Ntan1, Ntaq1, Ntmt1, Ntn4, Ntng2, Ntpcr, Nuak1, Nub1, Nubp1, Nubp2, Nucb1, Nucb2, Nucks1, Nucleolin, Nudc, Nudcd2, Nudcd3, Nudt1,
Nudt21, Nudt6, Nudt9, Nuf2, Nufip2, Nuggc, Numb, Numbl, Nup107, Nup153, Nup188, Nup205, Nup210, Nup214, Nup50, Nup54, Nup58, Nup93, Nvl, Nxf1, Nxt2, Oacyl, Oard1, Oat, Oaz1,
Ocel1, Ocrl, Odad1, Odad3, Odf2l, Odr4, Oga, Ogdh, Ogfod1, Ogfod2, Ogfr, Ogfrl1, Ogg1, Ogt, Olfml3, Oma1, Opa3, Opn3, Oprl1, Or2v2, Or5b104, Or8c10, Orai1, Orai3, Orc1,
Orc2, Orc3, Orc4, Orc5, Orc6, Ormdl1, Osbp, Osbpl10, Osbpl1a, Osbpl7, Osbpl9, Oser1, Osgep, Ostc, Otop2, Otud4, Otud6b, Otulinl, Ovca2, Oxa1l, Oxld1, Oxnad1, P2rx7, P3h1, P3h4,
P4hb, Pa2g4, Pabir2, Pabpc1, Pabpc4, Pabpn1, Pacc1, Pacsin2, Padi2, Padi6, Paf1, Pafah1b1, Pafah1b3, Pafah2, Pagr1a, Pagr1b, Paip2, Pak2, Pak4, Palb2, Palld, Pals2, Pam, Pan2, Pank1,
Pank3, Paox, Papln, Papola, Papolg, Papss1, Pard3, Pard6b, Park7, Parl, Parn, Parp11, Parp3, Parp6, Pars2, Parvb, Pask, Pate2, Patj, Patz1, Pax5, Pax6, Paxbp1, Paxx, Pbld1,
Pbld2, Pbx1, Pbx2, Pbx3, Pbxip1, Pcbd2, Pcbp1, Pcbp2, Pcdh18, Pcdh19, Pcdh7, Pcf11, Pcgf1, Pcgf5, Pcif1, Pcm1, Pcna, Pcnx3, Pcnx4, Pcsk4, Pctp, Pcx, Pcyox1l, Pcyt2, Pdap1,
Pdcd11, Pdcd4, Pdcd5, Pdcd6, Pdcd7, Pdcl3, Pde4a, Pde4b, Pde4dip, Pde6d, Pdgfc, Pdhx, Pdia3, Pdia4, Pdk1, Pdlim2, Pdlim7, Pdp1, Pdp2, Pdpk1, Pdpr, Pdrg1, Pdxp, Pdzd7, Pdzd8,
Pdzrn3, Peak1, Pecam1, Peg10, Peli1, Per1, Pes1, Pet117, Pex1, Pex10, Pex11a, Pex11b, Pex12, Pex13, Pex14, Pex16, Pex5, Pex6, Pfdn1, Pfdn2, Pfdn4, Pfdn6, Pfkfb1, Pfkfb2, Pfkfb3,
Pfkm, Pfkp, Pfn1, Pfn2, Pgam1, Pgam5, Pgap1, Pgap2, Pgap3, Pgd, Pgghg, Pglyrp1, Pgm1, Pgm2, Pgm2l1, Pgpep1, Pgpep1l, Pgrmc1, Pgrmc2, Phactr1, Phactr3, Phactr4, Phax, Phb1, Phb2,
Pheta1, Pheta2, Phf13, Phf20, Phf21a, Phf23, Phf5a, Phf8, Phgdh, Phip, Phka1, Phka2, Phkg2, Phldb2, Phlpp1, Phospho2, Phpt1, Phrf1, Phtf1, Phtf2, Phxr2, Phykpl, Pi4k2a, Pi4ka, Pi4kb,
Pias1, Pias3, Pias4, Pierce2, Pif1, Piga, Pigf, Pigk, Pigm, Pigp, Pigs, Pigu, Pigv, Pigx, Pigyl, Pih1d1, Pih1d2, Pik3c2a, Pik3ca, Pik3cd, Pik3cg, Pik3r1, Pik3r3, Pikfyve, Pim2,
Pim3, Pin1, Pip4k2b, Pip4p1, Pip4p2, Pip5k1a, Pip5k1c, Pisd, Pitpna, Pitpnc1, Pitrm1, Pja1, Pja2, Pkd1, Pkib, Pkm, Pkmyt1, Pkn1, Pknox2, Pkp3, Pla2g15, Pla2g4a, Pla2g6, Plaa, Plat,
Plau, Plbd1, Plcd3, Plcg1, Plcg2, Pld2, Pld3, Pld4, Plec, Plekha2, Plekha4, Plekhf1, Plekhg2, Plekhm1, Plgrkt, Plk1, Plk2, Plk3, Plpp2, Plrg1, Plscr3, Pltp, Plxna3, Plxnb1, Plxnb2,
Plxnc1, Pmf1, Pms1, Pms2, Pmvk, Pnkd, Pnpla2, Pnpla3, Pnpla7, Pnpla8, Pnpo, Pnrc1, Pnrc2, Poc1a, Poc1b, Poc5, Podnl1, Pofut2, Poglut2, Pogz, Pola1, Pola2, Pold1, Pold2, Pold3,
Pold4, Pole3, Pole4, Polh, Poli, Polk, Poln, Polr1b, Polr1d, Polr1e, Polr1h, Polr1has, Polr2a, Polr2b, Polr2g, Polr2h, Polr2i, Polr2j, Polr2k, Polr3a, Polr3b, Polr3e, Polr3g, Polr3gl, Polr3h,
Pomgnt1, Pomp, Pomt1, Pop4, Pop5, Pop7, Pot1a, Pot1b, Pou2f1, Pou2f2, Pou5f1, Ppan, Ppard, Ppargc1b, Ppbp, Ppcdc, Ppcs, Ppfia1, Ppid, Ppif, Ppig, Ppil1, Ppip5k1, Ppm1a, Ppm1b,
Ppm1d, Ppm1f, Ppme1, Ppp1cb, Ppp1cc, Ppp1r10, Ppp1r11, Ppp1r12b, Ppp1r12c, Ppp1r14a, Ppp1r14b, Ppp1r15b, Ppp1r18, Ppp1r21, Ppp1r37, Ppp1r3f, Ppp1r7, Ppp1r8, Ppp2ca, Ppp2r1b, Ppp2r2a, Ppp2r2d, Ppp2r5a, Ppp2r5b, Ppp2r5d,
Ppp3ca, Ppp3cb, Ppp4c, Ppp4r3a, Ppp4r3b, Ppp6c, Pradc1, Prc1, Prcc, Prcp, Prdm1, Prdm15, Prdm4, Prdm8, Prdm9, Prdx1, Prdx2, Prdx3, Prdx5, Preb, Prelid2, Prelid3b, Prepl, Prex1, Prickle1,
Primpol, Prkab2, Prkaca, Prkacb, Prkag2, Prkar1a, Prkar1b, Prkcb, Prkcd, Prkce, Prkci, Prkcsh, Prkcz, Prkdc, Prkrip1, Prmt2, Prmt3, Prmt5, Prmt7, Prorsd1, Proser1, Prpf18, Prpf38a, Prpf38b, Prpf4,
Prpf40a, Prpf4b, Prpf8, Prps1, Prps2, Prpsap1, Prpsap2, Prr11, Prr12, Prr14l, Prr3, Prrc2a, Prrc2c, Prrg2, Prss16, Prtg, Prxl2a, Psap, Psd4, Psenen, Pskh1, Psma1, Psma4, Psma6, Psma7,
Psmb1, Psmb3, Psmb6, Psmb7, Psmb8, Psmc2, Psmc3, Psmc3ip, Psmc4, Psmd11, Psmd13, Psmd3, Psmd5, Psmd8, Psme3ip1, Psmg1, Psmg3, Psmg4, Pspc1, Psph, Pstk, Pstpip1, Ptbp1, Ptcd1, Ptcd2,
Ptch1, Pten, Ptger1, Ptger4, Ptges2, Ptges3l, Ptk7, Ptma, Ptp4a2, Ptpa, Ptpn1, Ptpn12, Ptpn14, Ptpn18, Ptpn21, Ptpn22, Ptpn23, Ptpn3, Ptpn4, Ptpn6, Ptpn7, Ptpn9, Ptpra, Ptprj, Ptpru,
Ptrh2, Pts, Pttg1ip, Puf60, Pum3, Pura, Pus10, Pusl1, Pwwp2a, Pwwp2b, Pxdc1, Pxn, Pycard, Pygl, Pyroxd1, Qdpr, Qki, Qpctl, Qser1, Qsox1, Qtgal, Qtman, Qtrt1, Qtrt2, R3hcc1,
R3hcc1l, Rab10, Rab11a, Rab11b, Rab11fip5, Rab12, Rab1a, Rab1b, Rab22a, Rab26, Rab28, Rab29, Rab2a, Rab2b, Rab30, Rab32, Rab33b, Rab34, Rab37, Rab39a, Rab39b, Rab3d, Rab3gap2, Rab3ip, Rab40c,
Rab4b, Rab5a, Rab5c, Rab5if, Rab6a, Rab8a, Rab8b, Rabep1, Rabep2, Rabgap1, Rabgap1l, Rabggta, Rabif, Rabl3, Rac2, Rad17, Rad21, Rad23a, Rad23b, Rad51, Rad51ap1, Rad51c, Rad54l, Rad9b, Raf1,
Rai1, Rai14, Ralb, Ralbp1, Ralgds, Ralgps2, Raly, Ramac, Ramp1, Ranbp1, Ranbp3, Ranbp9, Rap2a, Rap2c, Rapgef3, Rapgef6, Rapgefl1, Rapsn, Rara, Rarg, Rars2, Rasa1, Rasa2, Rasa3, Rasa4,
Rasal1, Rasal2, Rasal3, Rasd1, Rasgrf2, Rasgrp2, Rasgrp4, Rasl10a, Rasl2-9, Rassf2, Rassf4, Rassf5, Rassf7, Rbak, Rbbp4, Rbbp5, Rbbp6, Rbbp7, Rbfox2, Rbis, Rbks, Rbl1, Rbm10, Rbm14, Rbm15b,
Rbm19, Rbm20, Rbm25, Rbm27, Rbm3, Rbm38, Rbm39, Rbm43, Rbm47, Rbm48, Rbm4b, Rbm6, Rbm7, Rbms2, Rbmx, Rbmxl1, Rbpj, Rbpms, Rbsn, Rbx1, Rc3h1, Rc3h2, Rcan1, Rcan2, Rcan3,
Rcbtb2, Rcc1, Rcc2, Rccd1, Rchy1, Rcn2, Rcor1, Rcor2, Rcsd1, Rdh10, Rdh5, Recql4, Recql5, Reep2, Reep5, Reep6, Rela, Relb, Rell1, Relt, Rer1, Rere, Resf1, Retreg2, Retreg3,
Rev3l, Rexo2, Rexo5, Rfc2, Rfesd, Rffl, Rftn1, Rftn2, Rfx1, Rfx2, Rfx7, Rfxank, Rgcc, Rgl1, Rgl2, Rgs13, Rgs14, Rgs16, Rgs18, Rgs19, Rgs9bp, Rhbdd2, Rhbdd3, Rhbdf2, Rheb,
Rhebl1, Rhoa, Rhob, Rhobtb2, Rhof, Rhog, Rhoh, Rhoq, Rhot2, Ric8b, Rictor, Rin2, Rin3, Ripk2, Ripor3, Rita1, Rmdn3, Rmi1, Rmi2, Rmnd1, Rmnd5a, Rmnd5b, Rnase4, Rnase6, Rnaseh2a,
Rnaseh2b, Rnaseh2c, Rnasek, Rnasel, Rnd1, Rnf114, Rnf121, Rnf123, Rnf126, Rnf14, Rnf141, Rnf145, Rnf150, Rnf169, Rnf187, Rnf19b, Rnf20, Rnf213, Rnf214, Rnf215, Rnf220, Rnf24, Rnf25, Rnf38, Rnf43,
Rnf44, Rnf5, Rnf6, Rnf7, Rnf8, Rngtt, Rnmt, Rnpc3, Rnps1, Rock1, Rock2, Rogdi, Rom1, Romo1, Ropn1l, Rpa1, Rpap1, Rpap2, Rpe, Rpf1, Rpgrip1, Rpgrip1l, Rpia, Rpl12, Rpl15,
Rpl17, Rpl18, Rpl19, Rpl22, Rpl22l1, Rpl23, Rpl24, Rpl27, Rpl27a, Rpl28, Rpl3, Rpl30, Rpl32, Rpl34, Rpl35, Rpl36a, Rpl37, Rpl39, Rpl4, Rpl41, Rpl5, Rpl6, Rpl7, Rpl9, Rplp1,
Rpp14, Rpp21, Rprd1a, Rprd1b, Rprd2, Rps10, Rps11, Rps13, Rps15, Rps16, Rps17, Rps18, Rps19, Rps19bp1, Rps2, Rps21, Rps23, Rps24, Rps26, Rps27a, Rps27l, Rps29, Rps3, Rps3a1, Rps4x,
Rps6ka1, Rps6ka2, Rps6ka5, Rps6kb2, Rps7, Rpsa, Rptor, Rpusd1, Rpusd2, Rpusd4, Rraga, Rragd, Rras, Rrbp1, Rreb1, Rrm2b, Rrn3, Rrp7a, Rrp9, Rsbn1, Rsbn1l, Rsf1, Rsl1d1, Rsph1, Rsph3a,
Rspry1, Rsrc1, Rsrc2, Rsrp1, Rsu1, Rtbdn, Rtca, Rtcb, Rtf2, Rtl8b, Rtn4, Rtn4ip1, Rtn4rl1, Rtn4rl2, Rubcn, Rufy2, Rufy4, Rundc1, Rundc3a, Runx2, Runx3, Ruvbl1, Ruvbl2, Rwdd1, Rwdd3,
Rwdd4a, Rxra, Rxylt1, S100a10, S100g, S100pbp, Sac3d1, Sack1d, Sack1g, Sacm1l, Sag, Samd12, Samd14, Samd4, Samm50, Samsn1, Samtor, Sanbr, Sap30, Sap30bp, Sap30l, Sar1a, Saraf, Sardh, Sarm1,
Sars1, Sars2, Sart1, Sash1, Sass6, Sat1, Satb1, Saxo2, Saxo6, Sbds, Sbk1, Sbno1, Scaf1, Scaf11, Scaf8, Scai, Scamp1, Scamp2, Scamp3, Scamp4, Scand1, Scarb1, Scfd2, Scgb1c1, Scml4,
Scnn1g, Scoc, Scp2, Scrib, Scrn2, Scrt2, Scyl2, Scyl3, Sdc4, Sdcbp, Sde2, Sdf2, Sdf4, Sdha, Sdhaf2, Sdhaf3, Sdhaf4, Sdhb, Sdhc, Sdhd, Sec11c, Sec14l1, Sec16a, Sec22b, Sec23b,
Sec24a, Sec24b, Sec24c, Sec31a, Sec61a2, Sec62, Seh1l, Sel1l, Sel1l3, Selenof, Selenoh, Selenoi, Selenon, Selenop, Selenos, Sell, Selplg, Sem1, Sema3d, Sema4d, Sema6a, Sema6d, Senp1, Senp2, Senp3,
Senp5, Senp7, Senp8, Septin2, Septin6, Septin9, Serac1, Serbp1, Serf2, Serhl, Serinc3, Serinc4, Serinc5, Serp1, Serpinb1a, Serpinb6b, Serping1, Sertad1, Sertad2, Sertad3, Sertad4, Sesn3, Set, Setd1a, Setd1b,
Setd3, Setd5, Setdb2, Setx, Sez6, Sf1, Sf3a3, Sf3b1, Sf3b2, Sf3b4, Sf3b5, Sfi1, Sfpq, Sft2d1, Sfxn2, Sfxn3, Sfxn4, Sgce, Sgf29, Sgk1, Sgms1, Sgpl1, Sh2b2, Sh2b3, Sh2d1a,
Sh2d3c, Sh2d5, Sh3bgrl3, Sh3bp1, Sh3bp2, Sh3bp5, Sh3gl1, Sh3kbp1, Sh3rf3, Sh3tc1, Shank1, Sharpin, Shb, Shc4, Shcbp1l, Shfl, Shisa5, Shkbp1, Shld1, Shmt1, Shox2, Shprh, Shq1, Shroom1, Siae,
Siah1b, Sidt1, Sidt2, Sigmar1, Sik1, Sike1, Sil1, Sin3a, Sinhcaf, Sipa1, Sirpa, Sirt1, Sirt2, Sirt3, Sirt6, Siva1, Ska1, Ska2, Skap2, Skic2, Skic3, Skic8, Skida1, Skil, Skp2,
Sla2, Slain1, Slamf1, Slamf9, Slc10a7, Slc15a4, Slc16a10, Slc16a2, Slc16a4, Slc16a5, Slc16a6, Slc17a9, Slc1a3, Slc1a4, Slc24a3, Slc25a14, Slc25a15, Slc25a17, Slc25a19, Slc25a25, Slc25a28, Slc25a3, Slc25a32, Slc25a38, Slc25a40,
Slc25a42, Slc25a44, Slc25a5, Slc25a51, Slc25a53, Slc26a11, Slc29a1, Slc29a2, Slc2a1, Slc2a3, Slc2a6, Slc30a3, Slc30a5, Slc30a6, Slc30a7, Slc30a9, Slc32a1, Slc34a3, Slc35a1, Slc35a2, Slc35a4, Slc35a5, Slc35b3, Slc35b4, Slc35e1,
Slc35e2, Slc35e3, Slc35f5, Slc35f6, Slc35h1, Slc37a3, Slc38a10, Slc38a12, Slc38a2, Slc38a6, Slc39a10, Slc39a3, Slc39a8, Slc3a2, Slc41a2, Slc41a3, Slc4a11, Slc4a1ap, Slc4a2, Slc4a7, Slc50a1, Slc52a2, Slc66a1, Slc66a2, Slc66a3,
Slc68a1, Slc6a6, Slc71a2, Slc72a1, Slc7a5, Slc7a6os, Slc7a7, Slc8b1, Slc9a1, Slc9d1, Slf2, Slfn8, Slirp, Slmap, Sltm, Slu7, Slx1b, Slx4, Slx4ip, Slx9, Smad2, Smad3, Smad4, Smad6, Smap1,
Smap2, Smarca4, Smarca5, Smarcal1, Smarcd2, Smc3, Smc4, Smc5, Smc6, Smcr8, Smdt1, Smg5, Smg6, Smg7, Smg8, Smg9, Smim13, Smim14, Smim20, Smim29, Smim30, Smim33, Smim41, Smim8, Smndc1,
Smpd3, Smpd5, Smyd4, Smyd5, Snai1, Snai3, Snap29, Snapc2, Snd1, Snhg16, Snn, Snrnp27, Snrnp35, Snrnp40, Snrnp48, Snrnp70, Snrpa1, Snrpb2, Snrpc, Snrpd1, Snrpd2, Snrpd3, Snrpe, Sntb2, Snu13,
Snw1, Snx1, Snx11, Snx12, Snx15, Snx16, Snx17, Snx18, Snx25, Snx32, Snx5, Soat1, Soat2, Socs1, Socs3, Socs5, Sod1, Sod2, Son, Sorbs2, Sorl1, Sos1, Sox11, Sox4, Sox5,
Sp1, Sp3, Sp4, Sp9, Spa17, Spaca9, Spag4, Spag5, Spag7, Spast, Spata13, Spata7, Spc24, Spc25, Spcs1, Spcs2, Spcs3, Spdye4b, Specc1, Specc1l, Speg, Spem1, Spg11, Spg21, Sphk2,
Spice1, Spidr, Spint1, Spout1, Spp1, Sppl2b, Spred1, Spred2, Spred3, Spry1, Spryd3, Spryd7, Spsb1, Spsb3, Sptbn1, Sptbn4, Sptlc1, Sptlc2, Spty2d1, Sra1, Srbd1, Srcin1, Srd5a1, Srebf1, Srebf2,
Srf, Srfbp1, Sri, Srp68, Srr, Srrm2, Srrm3, Srrt, Srsf1, Srsf10, Srsf11, Srsf2, Srsf5, Srsf7, Srsf9, Ss18, Ss18l2, Ssbp3, Ssbp4, Ssc4d, Ssc5d, Ssmem1, Ssr3, Ssr4, Sstr2,
St13, St3gal2, St3gal5, St3gal6, St8sia4, St8sia6, Stag2, Stag3, Stambp, Stambpl1, Stap1, Stard4, Stard5, Stard7, Stard8, Stard9, Stat3, Stat5b, Stat6, Stau2, Stbd1, Stil, Stim2, Stip1, Stk11,
Stk25, Stk32c, Stk36, Stk38, Stk4, Stk40, Stn1, Stom, Stoml1, Stpg2, Strada, Stradb, Strbp, Strip1, Strn3, Stt3b, Stx11, Stx16, Stx17, Stx18, Stx2, Stx4a, Stx5a, Stx6, Stx7,
Stxbp3, Suco, Sugct, Sugp1, Sumo1, Sumo3, Sun2, Supt16, Supt20, Supt5, Supt7l, Surf6, Susd1, Susd3, Suv39h1, Suv39h2, Suz12, Svs6, Swt1, Syf2, Syk, Syn1, Sync, Syne3, Syngap1,
Syngr4, Synj2, Synj2bp, Synpo, Syp, Sys1, Syt12, Syt2, Syt7, Syt8, Syvn1, Tab1, Tab3, Tacc3, Taco1, Tada1, Tada3, Taf10, Taf11, Taf1c, Taf3, Taf4, Taf4b, Taf5, Taf5l,
Taf6, Taf6l, Taf7, Taf8, Taf9, Tagap, Tango2, Taok1, Taok2, Taok3, Tapbp, Tarbp1, Tarbp2, Tardbp, Tars1, Tasor, Tasor2, Tatdn1, Tatdn2, Tax1bp1, Tax1bp3, Tbc1d1, Tbc1d10a, Tbc1d10b, Tbc1d13,
Tbc1d14, Tbc1d17, Tbc1d20, Tbc1d23, Tbc1d2b, Tbc1d7, Tbca, Tbcc, Tbcd, Tbce, Tbck, Tbkbp1, Tbl1xr1, Tbl2, Tbpl1, Tbrg4, Tbxas1, Tcaim, Tcam1, Tcea1, Tcea2, Tceanc, Tceanc2, Tcf12, Tcf3,
Tcf4, Tcn2, Tcof1, Tcp1, Tcp11, Tcta, Tctn1, Tctn3, Tdg, Tdp1, Tdp2, Tdrkh, Tecpr1, Tecpr2, Tecr, Tedc1, Tedc2, Tef, Tent4b, Tent5b, Tesk1, Tesk2, Tespa1, Tex10, Tex14,
Tex2, Tex22, Tex264, Tex30, Tfam, Tfap4, Tfb1m, Tfcp2, Tfdp2, Tfe3, Tfeb, Tfg, Tfip11, Tfr2, Tfrc, Tgds, Tgfb1, Tgfbr1, Tgfbr2, Tgif1, Tgif2, Tgs1, Thap12, Thap2, Thap7,
Thbs1, Thbs3, Them4, Thg1l, Thnsl1, Thoc2, Thoc6, Thoc7, Thop1, Thrap3, Thumpd3, Thyn1, Tial1, Ticam1, Ticrr, Tifa, Tigar, Timm10b, Timm13, Timm17a, Timm21, Timm50, Timm9, Timmdc1, Tinf2,
Tiparp, Tipin, Tiprl, Tk1, Tkt, Tlcd1, Tle2, Tle4, Tll1, Tln1, Tlnrd1, Tlr1, Tlr2, Tlr4, Tm7sf3, Tm9sf1, Tm9sf4, Tma16, Tma7, Tmbim1, Tmbim4, Tmc4, Tmc6, Tmc8, Tmcc1,
Tmco4, Tmed10, Tmed2, Tmed3, Tmed5, Tmed7, Tmed9, Tmem106b, Tmem11, Tmem116, Tmem127, Tmem129, Tmem131, Tmem131l, Tmem132a, Tmem135, Tmem143, Tmem14c, Tmem151a, Tmem151b, Tmem154, Tmem160, Tmem161b, Tmem163, Tmem167,
Tmem167b, Tmem170, Tmem179b, Tmem183a, Tmem19, Tmem198, Tmem203, Tmem208, Tmem209, Tmem214, Tmem218, Tmem219, Tmem220, Tmem222, Tmem223, Tmem230, Tmem234, Tmem240, Tmem245, Tmem25, Tmem259, Tmem26, Tmem267, Tmem35b, Tmem39b,
Tmem41b, Tmem42, Tmem50b, Tmem53, Tmem59, Tmem59l, Tmem60, Tmem65, Tmem68, Tmem69, Tmem79, Tmem86a, Tmem87b, Tmem9, Tmem94, Tmem97, Tmf1, Tmod3, Tmsb10, Tmt1a, Tmtc3, Tmub2, Tmx1, Tmx4, Tnfaip8,
Tnfaip8l1, Tnfrsf12a, Tnfrsf13b, Tnfrsf13c, Tnfrsf14, Tnfrsf1b, Tnfrsf22, Tnfrsf23, Tnfrsf9, Tnfsf9, Tnik, Tnip2, Tnk1, Tnks, Tnks2, Tnni3, Tnpo3, Tnrc18, Tnrc6c, Tns1, Tob1, Tob2, Toe1, Togaram1, Tomm22,
Tomm34, Tomm40l, Tomm5, Tomm6, Tomm70a, Top1, Top1mt, Top2b, Top3a, Top3b, Topors, Tor1aip2, Tor1b, Tor2a, Tor3a, Tox4, Tpbg, Tpcn1, Tpcn2, Tpd52, Tpgs1, Tpk1, Tpm1, Tpm3, Tpmt,
Tpp1, Tpp2, Tppp, Tpr, Tpra1, Tprg1l, Tprkb, Tpst2, Tpt1, Tpx2, Tra2b, Trabd, Tradd, Traf5, Traip, Traj18, Traj19, Traj32, Traj47, Trak2, Trap1, Trappc1, Trappc11, Trappc13, Trappc14,
Trappc2b, Trappc3, Trappc5, Trappc8, Trappc9, Trarg1, Trav13-2, Trav13-5, Trav23, Treml4, Triap1, Trib1, Trib2, Trim13, Trim17, Trim21, Trim23, Trim25, Trim26, Trim34b, Trim35, Trim41, Trim44, Trim45, Trim47,
Trim56, Trim59, Trim62, Trim65, Trim68, Trim7, Triobp, Trip11, Trip12, Trip4, Trir, Trmo, Trmt1, Trmt10c, Trmt112, Trmt13, Trmt1l, Trmt2a, Trmt2b, Trmt5, Trmt6, Trnau1ap, Trp53, Trp53bp1, Trp53i11,
Trp53rka, Trp53rkb, Trpm4, Trpm8, Trps1, Trpv2, Trub1, Tsacc, Tsc1, Tsc22d1, Tsc22d4, Tsen15, Tsen2, Tsen34, Tsga10, Tsga13, Tshz1, Tshz2, Tshz3, Tsku, Tsn, Tspan1, Tspan13, Tspan14, Tspan17,
Tspan31, Tspan32, Tsr2, Tssk6, Tst, Ttbk2, Ttc13, Ttc17, Ttc3, Ttc33, Ttc36, Ttc38, Ttc39b, Ttc39d, Ttc4, Ttc41, Ttc5, Ttc9c, Ttf1, Ttf2, Tti1, Tti2, Ttll1, Ttll13, Ttll9,
Ttyh3, Tuba1a, Tuba1c, Tuba4a, Tubb3, Tubb5, Tube1, Tubg1, Tubg2, Tubgcp2, Tubgcp3, Tufm, Tut4, Tut7, Tvp23a, Tvp23b, Twf2, Twnk, Txlnb, Txlng, Txn2, Txndc11, Txndc15, Txndc16, Txndc5,
Txnip, Txnl4b, Tyrobp, Tyw1, Tzmp1, U2af1, U2af1l4, U2af2, U2surp, Uap1, Uap1l1, Uba2, Uba3, Uba6, Ubac2, Ubald1, Ubald2, Ubap2l, Ubb, Ubc, Ube2b, Ube2c, Ube2d2a, Ube2d3, Ube2e3,
Ube2g1, Ube2h, Ube2i, Ube2j2, Ube2l3, Ube2l6, Ube2m, Ube2n, Ube2o, Ube2q1, Ube2r2, Ube2t, Ube2v1, Ube2z, Ube3b, Ube3c, Ube3d, Ube4b, Ubfd1, Ubiad1, Ubl3, Ubl7, Ubn1, Ubqln1, Ubqln4,
Ubr4, Ubr7, Ubtd2, Ubxn1, Ubxn2a, Ubxn2b, Ubxn6, Ubxn7, Ubxn8, Uchl3, Uckl1, Ucp2, Ufc1, Ufl1, Ufm1, Ugdh, Uggt2, Ugp2, Uhrf2, Ulk1, Ulk2, Ulk4, Unc119, Unc119b, Unc13a,
Unc50, Upf2, Uqcc2, Uqcc6, Uqcrq, Urb1, Urb2, Urgcp, Urod, Uros, Usf1, Usf2, Usf3, Ush1g, Usp1, Usp12, Usp14, Usp16, Usp19, Usp2, Usp20, Usp21, Usp22, Usp27x, Usp28,
Usp3, Usp31, Usp35, Usp37, Usp38, Usp45, Usp47, Usp48, Usp49, Usp5, Usp54, Usp6nl, Usp8, Uspl1, Ust, Utp15, Utp18, Utp20, Utp3, Utp6, Uvrag, Uvssa, Uxs1, Vac14, Vamp1,
Vamp2, Vamp3, Vamp4, Vangl2, Vapa, Vapb, Vars2, Vash2, Vat1l, Vav1, Vav2, Vcf1, Vcpip1, Vcpkmt, Vdac1, Vdac2, Vgll4, Vhl, Vim, Vipas39, Virma, Vkorc1, Vkorc1l1, Vma22, Vmp1,
Vpreb1a, Vps13c, Vps13d, Vps18, Vps26a, Vps26c, Vps28, Vps29, Vps35, Vps37b, Vps37c, Vps41, Vps45, Vps4a, Vps51, Vps52, Vps72, Vrk1, Vrk3, Vsir, Vta1, Wac, Wapl, Was, Wasf1,
Washc1, Washc3, Washc4, Wbp11, Wbp1l, Wbp2, Wdfy1, Wdfy2, Wdfy4, Wdpcp, Wdr1, Wdr12, Wdr13, Wdr19, Wdr3, Wdr4, Wdr44, Wdr46, Wdr47, Wdr48, Wdr5, Wdr55, Wdr5b, Wdr6, Wdr62,
Wdr70, Wdr75, Wdr81, Wdr82, Wdr89, Wdr93, Wdtc1, Wee1, Wfdc17, Wfdc21, Wfs1, Whamm, Wipf1, Wipf2, Wipi1, Wiz, Wnk1, Wnk4, Wrap53, Wtap, Wwox, Wwp1, Xndc1, Xntrpc, Xpnpep1,
Xpnpep3, Xpo1, Xpo5, Xpot, Xpr1, Xrcc1, Xrcc4, Xrcc6, Xrn1, Xrra1, Yae1d1, Yars1, Yars2, Ybx1, Ybx2, Yeats4, Yif1a, Yif1b, Yipf5, Yipf6, Yjefn3, Yju2b, Ylpm1, Yme1l1, Yod1,
Ypel2, Ypel3, Ypel5, Ythdc1, Ythdf2, Ythdf3, Ywhab, Ywhae, Ywhag, Ywhaz, Zbed4, Zbtb11, Zbtb14, Zbtb18, Zbtb20, Zbtb22, Zbtb24, Zbtb26, Zbtb3, Zbtb37, Zbtb4, Zbtb44, Zbtb45, Zbtb48, Zbtb5,
Zbtb6, Zbtb7a, Zbtb7b, Zbtb8a, Zbtb8os, Zc3h10, Zc3h12a, Zc3h12d, Zc3h13, Zc3h15, Zc3h3, Zc3h4, Zc3h6, Zc3h7a, Zc3hav1, Zcchc10, Zcchc14, Zcchc17, Zcchc2, Zcchc24, Zcchc7, Zcchc9, Zcwpw1, Zdhhc12, Zdhhc13,
Zdhhc14, Zdhhc16, Zdhhc24, Zdhhc4, Zdhhc5, Zdhhc8, Zdhhc9, Zeb1, Zeb2, Zer1, Zfand2a, Zfand2b, Zfand3, Zfand5, Zfc3h1, Zfhx2, Zfhx3, Zfp1, Zfp1008, Zfp110, Zfp111, Zfp113, Zfp12, Zfp143, Zfp146,
Zfp148, Zfp169, Zfp174, Zfp184, Zfp189, Zfp217, Zfp235, Zfp236, Zfp24, Zfp260, Zfp266, Zfp27, Zfp277, Zfp28, Zfp280c, Zfp281, Zfp318, Zfp322a, Zfp335, Zfp346, Zfp35, Zfp354b, Zfp36, Zfp367, Zfp369,
Zfp36l1, Zfp36l2, Zfp37, Zfp382, Zfp384, Zfp385a, Zfp386, Zfp395, Zfp397, Zfp407, Zfp408, Zfp41, Zfp414, Zfp420, Zfp438, Zfp444, Zfp446, Zfp456, Zfp46, Zfp472, Zfp473, Zfp507, Zfp51, Zfp512, Zfp513,
Zfp516, Zfp523, Zfp524, Zfp553, Zfp558, Zfp560, Zfp566, Zfp568, Zfp574, Zfp579, Zfp597, Zfp607b, Zfp608, Zfp619, Zfp62, Zfp622, Zfp623, Zfp64, Zfp646, Zfp652, Zfp658, Zfp664, Zfp667, Zfp668, Zfp687,
Zfp691, Zfp696, Zfp706, Zfp708, Zfp719, Zfp729a, Zfp729b, Zfp738, Zfp740, Zfp768, Zfp771, Zfp784, Zfp787, Zfp790, Zfp825, Zfp827, Zfp830, Zfp846, Zfp850, Zfp865, Zfp866, Zfp91, Zfp94, Zfp942, Zfp950,
Zfp974, Zfpl1, Zfpm1, Zfpm2, Zfr, Zfyve1, Zfyve19, Zgrf1, Zhx1, Zhx2, Zkscan3, Zkscan5, Zmiz1, Zmiz2, Zmym1, Zmym3, Zmym4, Zmym6, Zmynd11, Zmynd12, Zmynd19, Zmynd8, Zng1, Znhit2, Znhit3,
Znrd2, Znrf1, Znrf2, Zpbp2, Zrsr2-ps1, Zscan12, Zscan2, Zscan20, Zscan21, Zscan22, Zswim3, Zswim6, Zswim9, Zup1, Zwilch, Zwint, Zxdc, Zyg11b, Zyx, Zzef1

Transcription factor: Pias2 (protein inhibitor of activated STAT 2)
